TG(18:1(9Z)/20:5(5Z,8Z,11Z,14Z,17Z)/22:2(13Z,16Z))
Homo sapiens, Harmonizome dataset HMDB Metabolites of Enzymes

Link: http://www.hmdb.ca/metabolites/HMDB50231
Set type: metabolite
Association: protein-metabolite associations by manual literature curation
Measurement: association by literature curation

Genes (34):
- MGLL (monoglyceride lipase)
- LIPA (lipase A, lysosomal acid type)
- CEL (carboxyl ester lipase)
- CPT1A (carnitine palmitoyltransferase 1A)
- MOGAT1 (monoacylglycerol O-acyltransferase 1)
- DGAT2 (diacylglycerol O-acyltransferase 2)
- PLB1 (phospholipase B1)
- MTTP (microsomal triglyceride transfer protein)
- APOB (apolipoprotein B)
- SLC27A1 (solute carrier family 27 member 1)
- CES1 (carboxylesterase 1)
- PNPLA4 (patatin like domain 4, phospholipase and triacylglycerol lipase)
- LIPF (lipase F, gastric type)
- LIPG (lipase G, endothelial type)
- LIPE (lipase E, hormone sensitive type)
- CPT2 (carnitine palmitoyltransferase 2)
- DGAT1 (diacylglycerol O-acyltransferase 1)
- APOA4 (apolipoprotein A4)
- PNLIP (pancreatic lipase)
- PNPLA3 (patatin like domain 3, 1-acylglycerol-3-phosphate O-acyltransferase)
- MOGAT3 (monoacylglycerol O-acyltransferase 3)
- APOA5 (apolipoprotein A5)
- CETP (cholesteryl ester transfer protein)
- MOGAT2 (monoacylglycerol O-acyltransferase 2)
- CPT1B (carnitine palmitoyltransferase 1B)
- APOE (apolipoprotein E)
- APOA1 (apolipoprotein A1)
- APOC3 (apolipoprotein C3)
- P4HB (prolyl 4-hydroxylase subunit beta)
- LIPC (lipase C, hepatic type)
- LPL (lipoprotein lipase)
- PNLIPRP1 (pancreatic lipase related protein 1)
- PNLIPRP2 (pancreatic lipase related protein 2 (gene/pseudogene))
- CD36 (CD36 molecule (CD36 blood group))
